Organism: Rattus norvegicus
Source: Gene Ontology annotations
Aspect: molecular function
Evidence codes: IBA biological aspect of ancestor; IDA direct assay; IEA electronic annotation; ISO sequence orthology; TAS traceable author statement

Genes annotated directly (2):
- Hpd: enables, IDA PMID:12867153; TAS PMID:12867153; IDA PMID:15301540; IDA PMID:8814303; 3 more
- Hpdl: enables, IEA

GO term: 4-hydroxyphenylpyruvate dioxygenase activity
Catalysis of the reaction: 4-hydroxyphenylpyruvate + O2 = homogentisate + CO2.
Identifier: GO:0003868
Parent terms: is a oxidoreductase activity, acting on single donors with incorporation of molecular oxygen, incorporation of two atoms of oxygen
